normal mitotic sister chromatid biorientation
Schizosaccharomyces pombe, PomBase single-locus phenotype annotations

A cellular process phenotype in which the stable attachment of sister chromatids to microtubules emanating from opposite poles of the mitotic spindle during metaphase plate congression is normal (i.e. indistinguishable from wild type).

Identifier: FYPO:0006428
Synonyms: normal sister chromatid biorientation during mitosis; normal sister chromatid biorientation during vegetative growth
Parent terms: is a normal cellular process during vegetative growth; is a regulation phenotype during vegetative growth; is a normal attachment of spindle microtubules to kinetochore; is a normal cell cycle process

Genes whose perturbation gives this phenotype (2):
- eso1 (mitotic cohesin N-acetyltransferase/DNA polymerase eta Eso1 fusion protein): eso1-G799D (amino_acid_mutation, Not assayed or wild type, Western blot assay) PMID:21979813
- sgo2 (shugoshin Sgo2): sgo2delta (deletion, microscopy) PMID:19680287
